# decreased epididymal fat pad weight

Organism: Rattus norvegicus
Source: Rat Genome Database, Mammalian Phenotype annotations

less than average weight of the encapsulated adipose tissue associated with the epididymis

Genes whose perturbation gives this phenotype (7):
- Camk2n1 (calcium/calmodulin-dependent protein kinase II inhibitor 1): PMID:31327268
- Zbtb16 (zinc finger and BTB domain containing 16): PMID:28396530
- Gja8 (gap junction protein, alpha 8): PMID:27871290
- Ghsr (growth hormone secretagogue receptor): PMID:12045256
- Angptl8 (angiopoietin-like 8): PMID:30042156
- Pparg (peroxisome proliferator-activated receptor gamma): PMID:27381370
- Cfb (complement factor B): PMID:28739975

Identifier: MP:0009289
Synonyms: decreased epididymal fat depot weight; decreased periepididymal fat pad weight; reduced epididymal fat depot weight; reduced epididymal fat pad weight
Parent terms: is a abnormal epididymal fat pad weight
